Organism: Sus scrofa
Source: Gene Ontology annotations
Aspect: biological process
Evidence codes: IBA biological aspect of ancestor

Genes annotated directly: involved in, IBA (9):
CYP2B6B CYP2C297 CYP2C301 CYP2C33 CYP2C42 CYP2E1 CYP2F1 CYP2G2 LOC100739741

GO term: epoxygenase P450 pathway
The chemical reactions and pathways by which arachidonic acid is converted to other compounds including epoxyeicosatrienoic acids and dihydroxyeicosatrienoic acids.
Identifier: GO:0019373
Parent terms: is a arachidonate metabolic process
